Organism: Schizosaccharomyces pombe
Source: Gene Ontology annotations
Aspect: biological process
Evidence codes: IBA biological aspect of ancestor

Genes annotated directly: involved in, IBA (7):
spn1, spn2, spn3, spn4, spn5, spn6, spn7

Further genes annotated to more specific terms (48):
- naa25 (NatB N-acetyltransferase complex regulatory subunit Naa25)
- nod1 (protein Nod1)
- bgs4 (cell wall and secondary septum 1,6 branched 1,3-beta-glucan synthase catalytic subunit Bgs4)
- imp2 (F-BAR domain protein Imp2)
- stg1 (SM22/transgelin-like actin-modulating protein Stg1)
- act1 (actin)
- rng8 (protein Rng8)
- cdc12 (cytokinetic formin Cdc12)
- cdc15 (F-BAR domain protein Cdc15)
- bgs1 (primary septum and spore wall linear 1,3-beta-glucan synthase catalytic subunit Bgs1)
- rlc1 (myosin II regulatory light chain Rlc1)
- art1 (arrestin-related substrate adaptor for RhoGEF, Art1)
- hob3 (BAR adaptor protein Hob3)
- mid1 (anillin-related medial ring protein Mid1)
- acp1 (F-actin-capping protein alpha subunit)
- sbg1 (actinomyosin ring linker protein Sbg1)
- for3 (formin For3)
- myo51 (myosin type V)
- adf1 (cofilin)
- acp2 (F-actin-capping protein beta subunit acp2)
- gef2 (RhoGEF Gef2)
- efr3 (protein efr3)
- ypt3 (Rab11 family GTPase Ypt3)
- rga7 (Rho-type GTPase-activating protein Rga7)
- fic1 (contractile ring-membrane anchor Fic1)
- opy1 (protein opy1)
- pxl1 (paxillin-like protein Pxl1)
- wsp1 (actin assembly factor)
- ain1 (alpha-actinin)
- ags1 (cell wall alpha-1,3-glucan synthase Ags1)
- uds1 (septation protein Uds1)
- smi1 (beta-glucan synthase adaptor protein Smi1)
- kin1 (MARK/PAR-1 kinase Kin1)
- myo2 (myosin II heavy chain myo2)
- mto2 (gamma tubulin complex linker Mto2)
- trs120 (TRAPP complex subunit Trs120)
- myo1 (myosin I myo1)
- cyk3
- fim1 (fimbrin)
- rng10 (protein Rng10)
- chr4 (SEL1/TPR repeat protein1, 3-beta-glucan synthase regulatory factor Chf3/Chr4)
- cdc8 (tropomyosin)
- blt1 (ubiquitin domain-like protein Blt1)
- rng9 (protein Rng9)
- myp2 (Myo3-like myosin II heavy chain myp2)
- cdc3 (profilin)
- cdc4 (myosin II light chain cdc4)
- rng2 (IQ motif containing GTPase activating protein)

GO term: cytoskeleton-dependent cytokinesis
A cytokinesis that involves the function of a set of proteins that are part of the microfilament or microtubule cytoskeleton.
Identifier: GO:0061640
Parent terms: is a cytokinesis
Child terms with annotated genes: mitotic cytokinesis (49); assembly of actomyosin apparatus involved in cytokinesis (25); contractile ring contraction (10); actomyosin contractile ring organization (28)
